# USH2 complex

Organism: Rattus norvegicus
Source: Gene Ontology annotations
Aspect: cellular component
Evidence codes: IEA electronic annotation; ISO sequence orthology; ISS sequence or structural similarity

A protein complex composed of four proteins, loss of which results in Usher Syndrome type 2 (USH2 syndrome), a leading genetic cause of combined hearing and vision loss. This complex is conserved in many species; in mice, it is composed of USH2A, GPR98 (aka ADGRV1), WHRN, and PDZD7.

Genes annotated directly (4):
- Pdzd7 (PDZ domain containing 7): part of, IEA; ISO
- Adgrv1 (adhesion G protein-coupled receptor V1): part of, ISO
- Whrn (whirlin): part of, ISS; ISO
- Ush2a (usherin): part of, ISS; ISO

Identifier: GO:1990696
Synonyms: USH2 quaternary protein complex
Parent terms: is a protein-containing complex
